Cell type: Pancreatic cell, Pancreas, Pancreatic Ductal Adenocarcinoma
Species: Homo sapiens
Database: CellMarker 2.0
Papers: TET2 Drives 5hmc Marking of GATA6 and Epigenetically Defines Pancreatic Ductal Adenocarcinoma Transcriptional Subtypes. Gastroenterology 2021 (PMID 33915173)
Tissue: Pancreas
Condition: Pancreatic Ductal Adenocarcinoma

Marker genes (1):
- GATA6 (GATA binding protein 6): experiment (PMID 33915173)
